Organism: Homo sapiens
Source: Harmonizome dataset GeneRIF Biological Term Annotations
Set type: biological term
Association: gene-biological term associations from literature-supported statements describing functions of genes
Measurement: association by literature curation

Genes (111):
CA9 PRKCD EBNA1BP2 ALK PRKCZ GJB2 CRHR2 HTT MS4A1 DDX3X MAP1LC3A IL4 LTF CCNL1 PRKCA IL13RA1 CHRM4 FGFR4 ATXN8 SLC6A5 MAPT ERG MRAP LTB4R ATP11B
CYP17A1 CIAO2B ECE1 CD68 NFKB1 CLDN1 CYP3A4 RARA STUB1 IL4R PTPRC CHRNA7 ELF3 SCP2 IL6ST PRKCE ESR1 LMNA MIXL1 PRKCG TMEM243 CCNL2 ITGB1 DRD2 NUDT1
TFPI2 SIGMAR1 POLG NPC1 CCNB1 CCND1 EDNRA KRT13 PRKCB CTSB MYC KMT2A NOTCH1 CAMP GHSR HSPD1 CD81 RYR1 ERBB2 CDKN1C SOD1 VAMP4 STIM1 TBX1 ABCC1
KRT18 SNCA OCA2 LRRK2 DRD1 UBQLN1 GLI1 APC MC2R APP SPRY2 MMP14 RSF1 PICALM ETS2 HCRT STX6 EIF5A CCNE1 HPRT1 RELA PDCD6IP NES HES5 CTNNB1
TP53 SLC35H1 ASPA EGF ADORA1 CHRM1 NRDC TMPRSS2 BRCA1 AGER HES1

Gene list: fluorescent
